Organism: Homo sapiens
Source: Harmonizome dataset GeneRIF Biological Term Annotations
Set type: biological term
Association: gene-biological term associations from literature-supported statements describing functions of genes
Measurement: association by literature curation

Genes (28):
ABCC8, ADRB1, BCHE, CDC25C, CDKN1C, CRAT, DDIT3, ERBB4, FAF1, FBN1, FHIT, GRM1, HAL, HIF1A, IL2, IRF1, MBL1P, NFE2L2, PFKP, POLM, PRKCB, PSMA3, RASSF1, SFN, SSTR2,
TNF, TXN, VCP

Gene set: turned
